Phenotype: Biventricular hypertrophy
Species: Homo sapiens
Database: Human Phenotype Ontology gene annotations
Description: Thickening of the heart walls in both ventricles.
Identifier: HP:0200128
Parent terms: is a Ventricular hypertrophy

Genes with this phenotype in their diseases (16):
- ALG12 (ALG12 alpha-1,6-mannosyltransferase): ALG12-CDG (ORPHA:79324, very rare)
- ALPK3 (alpha kinase 3): cardiomyopathy, familial hypertrophic 27 (OMIM:618052, 6/16)
- ATP6V1E1 (ATPase H+ transporting V1 subunit E1): autosomal recessive cutis laxa type 2C (OMIM:617402)
- CACNA1D (calcium voltage-gated channel subunit alpha1 D): aldosterone-producing adenoma with seizures and neurological abnormalities (OMIM:615474, 1/2)
- DEF6 (DEF6 guanine nucleotide exchange factor): immunodeficiency 87 and autoimmunity (OMIM:619573, 1/3)
- DEPDC5 (DEP domain containing 5, GATOR1 subcomplex subunit): developmental and epileptic encephalopathy 111 (OMIM:620504, 1/1)
- FBXO22 (F-box protein 22): Tayoun-Maawali syndrome (OMIM:621184, 1/1)
- MYH7 (myosin heavy chain 7): myopathy, myosin storage, autosomal recessive (OMIM:255160, 2/3)
- MYL2 (myosin light chain 2): myopathy, myofibrillar, 12, infantile-onset, with cardiomyopathy (OMIM:619424, 1/1)
- MYRF (myelin regulatory factor): cardiac-urogenital syndrome (OMIM:618280, 1/2)
- NDUFA11 (NADH:ubiquinone oxidoreductase subunit A11): mitochondrial complex I deficiency, nuclear type 14 (OMIM:618236, 3/3)
- NEXN (nexilin F-actin binding protein): autosomal recessive dilated cardiomyopathy 2M (OMIM:621261, 1/1)
- POLR1A (RNA polymerase I subunit A): acrofacial dysostosis Cincinnati type (OMIM:616462, 1/1)
- PRKAG2 (protein kinase AMP-activated non-catalytic subunit gamma 2): lethal congenital glycogen storage disease of heart (OMIM:261740, 1/5)
- TALDO1 (transaldolase 1): Transaldolase deficiency (ORPHA:101028, occasional)
- TNNC1 (troponin C1, slow skeletal and cardiac type): hypertrophic cardiomyopathy 13 (OMIM:613243)
